Organism: Homo sapiens
Source: Harmonizome dataset HMDB Metabolites of Enzymes
Set type: metabolite
Association: protein-metabolite associations by manual literature curation
Measurement: association by literature curation

Genes (40):
- AKR1C3 (aldo-keto reductase family 1 member C3)
- AKR1D1 (aldo-keto reductase family 1 member D1)
- AR (androgen receptor)
- CYP11B1 (cytochrome P450 family 11 subfamily B member 1)
- CYP11B2 (cytochrome P450 family 11 subfamily B member 2)
- CYP17A1 (cytochrome P450 family 17 subfamily A member 1)
- CYP19A1 (cytochrome P450 family 19 subfamily A member 1)
- CYP1A1 (cytochrome P450 family 1 subfamily A member 1)
- CYP1A2 (cytochrome P450 family 1 subfamily A member 2)
- CYP1B1 (cytochrome P450 family 1 subfamily B member 1)
- CYP2A13 (cytochrome P450 family 2 subfamily A member 13)
- CYP2A6 (cytochrome P450 family 2 subfamily A member 6)
- CYP2A7 (cytochrome P450 family 2 subfamily A member 7)
- CYP2B6 (cytochrome P450 family 2 subfamily B member 6)
- CYP2C18 (cytochrome P450 family 2 subfamily C member 18)
- CYP2C19 (cytochrome P450 family 2 subfamily C member 19)
- CYP2C8 (cytochrome P450 family 2 subfamily C member 8)
- CYP2C9 (cytochrome P450 family 2 subfamily C member 9)
- CYP2D6 (cytochrome P450 family 2 subfamily D member 6 (gene/pseudogene))
- CYP2E1 (cytochrome P450 family 2 subfamily E member 1)
- CYP2F1 (cytochrome P450 family 2 subfamily F member 1)
- CYP2J2 (cytochrome P450 family 2 subfamily J member 2)
- CYP2S1 (cytochrome P450 family 2 subfamily S member 1)
- CYP3A4 (cytochrome P450 family 3 subfamily A member 4)
- CYP3A43 (cytochrome P450 family 3 subfamily A member 43)
- CYP3A5 (cytochrome P450 family 3 subfamily A member 5)
- CYP3A7 (cytochrome P450 family 3 subfamily A member 7)
- CYP4B1 (cytochrome P450 family 4 subfamily B member 1)
- CYP4X1 (cytochrome P450 family 4 subfamily X member 1)
- CYP4Z1 (cytochrome P450 family 4 subfamily Z member 1)
- HSD17B2 (hydroxysteroid 17-beta dehydrogenase 2)
- HSD17B3 (hydroxysteroid 17-beta dehydrogenase 3)
- HSD17B6 (hydroxysteroid 17-beta dehydrogenase 6)
- HSD17B8 (hydroxysteroid 17-beta dehydrogenase 8)
- HSD3B1 (hydroxy-delta-5-steroid dehydrogenase, 3 beta- and steroid delta-isomerase 1)
- HSD3B2 (hydroxy-delta-5-steroid dehydrogenase, 3 beta- and steroid delta-isomerase 2)
- LEP (leptin)
- SRD5A1 (steroid 5 alpha-reductase 1)
- SRD5A2 (steroid 5 alpha-reductase 2)
- SRD5A3 (steroid 5 alpha-reductase 3)

Gene set: Androstenedione
Link: http://www.hmdb.ca/metabolites/HMDB00053
